Organism: Candida albicans SC5314
Source: Gene Ontology annotations
Aspect: biological process
Evidence codes: IBA biological aspect of ancestor; IDA direct assay; IEA electronic annotation; IGI genetic interaction; IMP mutant phenotype; ISS sequence or structural similarity; TAS traceable author statement

Genes annotated directly (9):
- CAALFM_C204340CA (gluconokinase): acts upstream of or within, IEA
- CDC19 (pyruvate kinase): acts upstream of or within, ISS PMID:8406815 | involved in, IBA
- ENO1 (phosphopyruvate hydratase): acts upstream of or within, IMP PMID:16453178; IDA PMID:38995732; ISS PMID:1400228; ISS PMID:8359671 | involved in, IBA
- GLK4 (Glk4p): acts upstream of or within, IEA | involved in, IBA
- GND1 (phosphogluconate dehydrogenase (decarboxylating)): acts upstream of or within, IEA
- GPM2 (Gpm2p): acts upstream of or within, IEA
- PFK1 (6-phosphofructokinase subunit alpha): acts upstream of or within, IGI with SGD:S000003472, SGD:S000004818 PMID:10091602; IDA PMID:37075046
- PFK2 (6-phosphofructokinase subunit beta): acts upstream of or within, IGI with SGD:S000004818, SGD:S000003472 PMID:10091602
- TDH3 (glyceraldehyde-3-phosphate dehydrogenase (phosphorylating)): acts upstream of or within, TAS PMID:9260938 | involved in, IBA

Genes annotated directly: involved in, IBA (7):
- PGK1 (phosphoglycerate kinase)
- FBA1 (fructose-bisphosphate aldolase)
- GLK1 (glucokinase)
- HXK2 (hexokinase 2)
- PGI1 (glucose-6-phosphate isomerase)
- TPI1 (triose-phosphate isomerase)
- HXK1 (hexokinase 1)

Further genes annotated to more specific terms (1):
- GPM1 (phosphoglycerate mutase)

GO term: glycolytic process
The chemical reactions and pathways resulting in the breakdown of a carbohydrate into pyruvate, with the concomitant production of a small amount of ATP and the reduction of NAD(P) to NAD(P)H. Glycolysis begins with the metabolism of a carbohydrate to generate products that can enter the pathway and ends with the production of pyruvate. Pyruvate may be converted to acetyl-coenzyme A, ethanol, lactate, or other small molecules.
Identifier: GO:0006096
Parent terms: is a pyruvate metabolic process; is a generation of precursor metabolites and energy; is a carbohydrate catabolic process; is a pyridine nucleotide catabolic process; is a ADP catabolic process; is a ATP metabolic process; is a nicotinamide nucleotide metabolic process; part of aerobic respiration
Child terms with annotated genes: glycolytic process through fructose-6-phosphate (6)
